Kinase: JAK1 (Janus kinase 1)
Organism: Homo sapiens
Source: KEA3, HIPPIE library
Content: binding partners from HIPPIE

Interacting proteins (154):
ABL1, ABL2, AGO4, AGTR1, AKT1, APLNR, ARHGEF7, ARRB1, ATIC, BRCA1, BTK, CAMK2A, CAMK2B, CBL, CBLB, CBLC, CCR1, CCR5, CFTR, CNTFR, CSF2RB, CSF3R, CTDSPL2, CXCR4, CYLD,
DSP, DTX3L, EGFR, EID1, EIF2AK2, EIF4A3, ELF3, ELP2, ERBB2, ETS1, FER, FES, FLG2, FOS, FYN, GHR, GRB2, HAVCR2, HCK, HNRNPD, HSP90AA1, HSP90AB1, IFNAR1, IFNAR2, IFNGR1,
IFT88, IGF1R, IL10RA, IL10RB, IL12RB1, IL13RA2, IL20RA, IL21R, IL22RA1, IL27RA, IL2RB, IL2RG, IL3RA, IL4R, IL5RA, IL6R, IL6ST, IL7R, IL9R, INPP5D, INSR, IRS1, IRS2, JAK1, JAK2,
JAK3, JAKMIP1, KIF24, KRAS, LAMP2, LAMP3, LIFR, LPAR6, LRRIQ1, MAGOH, MAP3K1, MAP3K11, MAPK14, MAPK3, MAPK9, MAS1, MDK, MDM2, NOC2L, NPM1, NTRK1, OSMR, PDGFRA, PDGFRB, PIK3CA,
PIK3CB, PIK3CD, PIK3CG, PIK3R1, PIK3R2, PIK3R3, PLA2G4A, PLAUR, PLCG1, PLCG2, PML, PRKCA, PRKCZ, PRMT5, PTK2B, PTPN11, PTPN2, PTPN6, PTPRC, RAF1, RARA, RNF125, SH2B2, SHB, SIRT1,
SLC15A1, SOCS1, SOCS2, SOCS3, SOCS5, SOCS7, SOS1, STAM, STAM2, STAT1, STAT2, STAT3, STAT5A, STAT5B, STAT6, SYK, TAGLN, TEC, TGFBR2, TIRAP, TNF, TNFRSF1A, TOP1, TRIM11, TSHR,
TYK2, UBL4A, USP6, VAV1
